Gene set: CNTN1
Species: Homo sapiens
Database: Harmonizome dataset Pathway Commons Protein-Protein Interactions
Description: contactin 1. The protein encoded by this gene is a member of the immunoglobulin superfamily. It is a glycosylphosphatidylinositol (GPI)-anchored neuronal membrane protein that functions as a cell adhesion molecule. It may play a role in the formation of axon connections in the developing nervous system. Multiple alternatively spliced transcript variants encoding different isoforms have been found for this gene. [provided by RefSeq, Dec 2011] (NCBI Entrez Gene Database, 1272)
Link: http://www.ncbi.nlm.nih.gov/gene/1272
Set type: interacting protein
Association: protein-protein associations from low-throughput or high-throughput protein-protein interaction data
Measurement: association by data aggregation

Genes (81):
- ALDOC (aldolase, fructose-bisphosphate C)
- ANK3 (ankyrin 3)
- BASP1 (brain abundant membrane attached signal protein 1)
- CA4 (carbonic anhydrase 4)
- CD59 (CD59 molecule (CD59 blood group))
- CLTC (clathrin heavy chain)
- CNP (2',3'-cyclic nucleotide 3' phosphodiesterase)
- CNTN2 (contactin 2)
- CNTN6 (contactin 6)
- CNTNAP1 (contactin associated protein 1)
- COX5A (cytochrome c oxidase subunit 5A)
- COX5B (cytochrome c oxidase subunit 5B)
- COX6A1 (cytochrome c oxidase subunit 6A1)
- COX6B1 (cytochrome c oxidase subunit 6B1)
- COX6C (cytochrome c oxidase subunit 6C)
- CYC1 (cytochrome c1)
- DIRAS2 (DIRAS family GTPase 2)
- DPYSL2 (dihydropyrimidinase like 2)
- EEF1D (eukaryotic translation elongation factor 1 delta)
- EPB41L3 (erythrocyte membrane protein band 4.1 like 3)
- FBN2 (fibrillin 2)
- FYN (FYN proto-oncogene, Src family tyrosine kinase)
- GFAP (glial fibrillary acidic protein)
- GNAO1 (G protein subunit alpha o1)
- GNAZ (G protein subunit alpha z)
- GNB1 (G protein subunit beta 1)
- GNB2 (G protein subunit beta 2)
- GPM6A (glycoprotein M6A)
- HSD17B10 (hydroxysteroid 17-beta dehydrogenase 10)
- HTT (huntingtin)
- KCNA2 (potassium voltage-gated channel subfamily A member 2)
- KCNAB1 (potassium voltage-gated channel subfamily A regulatory beta subunit 1)
- L1CAM (L1 cell adhesion molecule)
- LANCL1 (LanC like glutathione S-transferase 1)
- MAPK6 (mitogen-activated protein kinase 6)
- NDUFA13 (NADH:ubiquinone oxidoreductase subunit A13)
- NDUFA9 (NADH:ubiquinone oxidoreductase subunit A9)
- NDUFB10 (NADH:ubiquinone oxidoreductase subunit B10)
- NDUFB9 (NADH:ubiquinone oxidoreductase subunit B9)
- NDUFS1 (NADH:ubiquinone oxidoreductase core subunit S1)
- NDUFS3 (NADH:ubiquinone oxidoreductase core subunit S3)
- NDUFS5 (NADH:ubiquinone oxidoreductase subunit S5)
- NDUFV1 (NADH:ubiquinone oxidoreductase core subunit V1)
- NEGR1 (neuronal growth regulator 1)
- NOTCH1 (notch receptor 1)
- NOTCH2 (notch receptor 2)
- NPTN (neuroplastin)
- NTM (neurotrimin)
- OPCML (opioid binding protein/cell adhesion molecule like)
- PLP1 (proteolipid protein 1)
- PPP1CA (protein phosphatase 1 catalytic subunit alpha)
- PRNP (prion protein (Kanno blood group))
- PROP1 (PROP paired-like homeobox 1)
- PTPRB (protein tyrosine phosphatase receptor type B)
- PTPRZ1 (protein tyrosine phosphatase receptor type Z1)
- RAC1 (Rac family small GTPase 1)
- RTN4 (reticulon 4)
- SCN1B (sodium voltage-gated channel beta subunit 1)
- SCNN1B (sodium channel epithelial 1 subunit beta)
- SEPTIN7 (septin 7)
- SIRPA (signal regulatory protein alpha)
- SLC25A12 (solute carrier family 25 member 12)
- SLC6A1 (solute carrier family 6 member 1)
- SNAP25 (synaptosome associated protein 25)
- SRP9 (signal recognition particle 9)
- STX1A (syntaxin 1A)
- STX1B (syntaxin 1B)
- STXBP1 (syntaxin binding protein 1)
- SYP (synaptophysin)
- SYT2 (synaptotagmin 2)
- THY1 (Thy-1 cell surface antigen)
- TNC (tenascin C)
- TNR (tenascin R)
- TPP1 (tripeptidyl peptidase 1)
- UQCRC1 (ubiquinol-cytochrome c reductase core protein 1)
- UQCRC2 (ubiquinol-cytochrome c reductase core protein 2)
- UQCRH (ubiquinol-cytochrome c reductase hinge protein)
- VDAC1 (voltage dependent anion channel 1)
- VDAC2 (voltage dependent anion channel 2)
- VDAC3 (voltage dependent anion channel 3)
- YWHAG (tyrosine 3-monooxygenase/tryptophan 5-monooxygenase activation protein gamma)
